Organism: Homo sapiens
Source: Probes & Drugs

Targets (5):
- PIK3CA (phosphatidylinositol-4,5-bisphosphate 3-kinase catalytic subunit alpha): biochemical pActivity 4.77
- PIK3CB (phosphatidylinositol-4,5-bisphosphate 3-kinase catalytic subunit beta): biochemical pActivity 4.0
- PIK3CD (phosphatidylinositol-4,5-bisphosphate 3-kinase catalytic subunit delta): biochemical pActivity 4.09
- PIK3CG (phosphatidylinositol-4,5-bisphosphate 3-kinase catalytic subunit gamma): biochemical pActivity 5.02
- PRKDC (protein kinase, DNA-activated, catalytic subunit): biochemical pActivity 5.62

Compound: PD243362
